GO term: ligand-gated monoatomic ion channel activity
Species: Rattus norvegicus
Database: Gene Ontology annotations
Description: Enables the transmembrane transfer of an ion by a channel that opens when a specific ligand has been bound by the channel complex or one of its constituent parts.
Identifier: GO:0015276
Parent terms: is a monoatomic ion channel activity; is a ligand-gated channel activity
Child terms with annotated genes: intracellularly ligand-gated monoatomic ion channel activity (27); extracellular ligand-gated monoatomic ion channel activity (70); cyclic nucleotide-activated monoatomic ion channel activity (11); ligand-gated monoatomic cation channel activity (124); ligand-gated monoatomic anion channel activity (49); ligand-gated monoatomic ion channel activity involved in regulation of presynaptic membrane potential (24); pH-gated monoatomic ion channel activity (7)
Aspect: molecular function
Evidence codes: IBA biological aspect of ancestor; IDA direct assay; IEA electronic annotation; IMP mutant phenotype; ISO sequence orthology; TAS traceable author statement

Genes annotated directly (10):
- Anxa6 (annexin A6): enables, ISO
- Chrnb1 (cholinergic receptor nicotinic beta 1 subunit): enables, IDA PMID:1702709
- Chrnd (cholinergic receptor nicotinic delta subunit): enables, IDA PMID:1702709
- Chrng (cholinergic receptor nicotinic gamma subunit): enables, IDA PMID:1702709
- Clca2 (chloride channel accessory 2): enables, IEA; ISO
- Clca4 (chloride channel accessory 4): enables, ISO
- Gabrb1 (gamma-aminobutyric acid type A receptor subunit beta1): enables, TAS PMID:12239220; IMP PMID:2540033
- Grin1 (glutamate ionotropic receptor NMDA type subunit 1): enables, IEA; IBA
- P2rx2 (purinergic receptor P2X 2): enables, IDA PMID:7542879
- Trpv1 (transient receptor potential cation channel, subfamily V, member 1): enables, IDA PMID:15764707

Genes annotated directly: enables, IEA (19):
Gria1, Gria2, Gria3, Gria4, Grid1, Grid2, Grik1, Grik2, Grik3, Grik4, Grik5, Grin2a, Grin2b, Grin2c, Grin2d, Grin3a, Grin3b, Htr3a, Htr3b

Further genes annotated to more specific terms (149):
- Pkd1l3 (polycystin 1 like 3, transient receptor potential channel interacting)
- Clca5 (chloride channel accessory 5)
- P2rx1 (purinergic receptor P2X 1)
- Gabra2 (gamma-aminobutyric acid type A receptor subunit alpha 2)
- Kcnmb2 (potassium calcium-activated channel subfamily M regulatory beta subunit 2)
- Kcnj14 (potassium inwardly-rectifying channel, subfamily J, member 14)
- Slc1a7 (solute carrier family 1 member 7)
- Kcne2 (potassium voltage-gated channel subfamily E regulatory subunit 2)
- Itpr2 (inositol 1,4,5-trisphosphate receptor, type 2)
- Aqp6 (aquaporin 6)
- Cftr (CF transmembrane conductance regulator)
- Kcnh2 (potassium voltage-gated channel subfamily H member 2)
- Kcnmb4 (potassium calcium-activated channel subfamily M regulatory beta subunit 4)
- Chrnb4 (cholinergic receptor nicotinic beta 4 subunit)
- Gabra5 (gamma-aminobutyric acid type A receptor subunit alpha 5)
- Itpr1 (inositol 1,4,5-trisphosphate receptor, type 1)
- Tpcn2 (two pore segment channel 2)
- Gabrp (gamma-aminobutyric acid type A receptor subunit pi)
- Tmem63c (transmembrane protein 63c)
- Catsper1 (cation channel, sperm associated 1)
- Gabrr1 (gamma-aminobutyric acid type A receptor subunit rho 1)
- Gabra3 (gamma-aminobutyric acid type A receptor subunit alpha 3)
- Ano9 (anoctamin 9)
- Kcnh4 (potassium voltage-gated channel subfamily H member 4)
- Trpm8 (transient receptor potential cation channel, subfamily M, member 8)
- Kcnh6 (potassium voltage-gated channel subfamily H member 6)
- Clns1a (chloride nucleotide-sensitive channel 1A)
- Catsper2 (cation channel, sperm associated 2)
- Scnn1a (sodium channel epithelial 1 subunit alpha)
- Abcc9 (ATP binding cassette subfamily C member 9)
- Chrna5 (cholinergic receptor nicotinic alpha 5 subunit)
- Kcnj5 (potassium inwardly-rectifying channel, subfamily J, member 5)
- Hcn1 (hyperpolarization-activated cyclic nucleotide-gated potassium channel 1)
- Kcnj2 (potassium inwardly-rectifying channel, subfamily J, member 2)
- Glra4 (glycine receptor alpha 4)
- Ryr2 (ryanodine receptor 2)
- Gabrr2 (gamma-aminobutyric acid type A receptor subunit rho 2)
- Scnn1b (sodium channel epithelial 1 subunit beta)
- Itpr3 (inositol 1,4,5-trisphosphate receptor, type 3)
- Kcnmb1 (potassium calcium-activated channel subfamily M regulatory beta subunit 1)
- Kcnn4 (potassium calcium-activated channel subfamily N member 4)
- Chrna1 (cholinergic receptor nicotinic alpha 1 subunit)
- Glra2 (glycine receptor, alpha 2)
- Kcnj13 (potassium inwardly-rectifying channel, subfamily J, member 13)
- P2rx7 (purinergic receptor P2X 7)
- Asic4 (acid sensing ion channel subunit family member 4)
- Gabrg1 (gamma-aminobutyric acid type A receptor subunit gamma 1)
- Ano5 (anoctamin 5)
- Cnga1 (cyclic nucleotide gated channel subunit alpha 1)
- Trpa1 (transient receptor potential cation channel, subfamily A, member 1)
- Clca1 (chloride channel accessory 1)
- Ryr1 (ryanodine receptor 1)
- Clca4l (chloride channel calcium activated 4-like)
- Aqp1 (aquaporin 1)
- Asic3 (acid sensing ion channel subunit 3)
- Mcoln1 (mucolipin TRP cation channel 1)
- Chrna10 (cholinergic receptor nicotinic alpha 10 subunit)
- Best4 (bestrophin 4)
- Kcnma1 (potassium calcium-activated channel subfamily M alpha 1)
- Kcnj8 (potassium inwardly-rectifying channel, subfamily J, member 8)
- Tmem63a (transmembrane protein 63a)
- Glra3 (glycine receptor, alpha 3)
- Calhm1 (calcium homeostasis modulator 1)
- Ano8 (anoctamin 8)
- Kcnj3 (potassium inwardly-rectifying channel, subfamily J, member 3)
- Chrna7 (cholinergic receptor nicotinic alpha 7 subunit)
- Trpc3 (transient receptor potential cation channel, subfamily C, member 3)
- Kcnj16 (potassium inwardly-rectifying channel, subfamily J, member 16)
- Asic1 (acid sensing ion channel subunit 1)
- Chrna4 (cholinergic receptor nicotinic alpha 4 subunit)
- Trpv6 (transient receptor potential cation channel, subfamily V, member 6)
- Chrnb2 (cholinergic receptor nicotinic beta 2 subunit)
- Cnga3 (cyclic nucleotide gated channel subunit alpha 3)
- Cngb3 (cyclic nucleotide gated channel subunit beta 3)
- Kcnh3 (potassium voltage-gated channel subfamily H member 3)
- Gabra4 (gamma-aminobutyric acid type A receptor subunit alpha 4)
- Kcnj6 (potassium inwardly-rectifying channel, subfamily J, member 6)
- Kcnn1 (potassium calcium-activated channel subfamily N member 1)
- Gabre (gamma-aminobutyric acid type A receptor subunit epsilon)
- Glrb (glycine receptor, beta)
- Kcnj12 (potassium inwardly-rectifying channel, subfamily J, member 12)
- P2rx3 (purinergic receptor P2X 3)
- Ano6 (anoctamin 6)
- Glra1 (glycine receptor, alpha 1)
- Kcnj4 (potassium inwardly-rectifying channel, subfamily J, member 4)
- Kcnj9 (potassium inwardly-rectifying channel, subfamily J, member 9)
- Chrna3 (cholinergic receptor nicotinic alpha 3 subunit)
- Kcnj10 (potassium inwardly-rectifying channel, subfamily J, member 10)
- Trpm4 (transient receptor potential cation channel, subfamily M, member 4)
- Kcnt2 (potassium sodium-activated channel subfamily T member 2)
- Kcnj1 (potassium inwardly-rectifying channel, subfamily J, member 1)
- Chrnb3 (cholinergic receptor nicotinic beta 3 subunit)
- Kcnt1 (potassium sodium-activated channel subfamily T member 1)
- P2rx5 (purinergic receptor P2X 5)
- Gabra1 (gamma-aminobutyric acid type A receptor subunit alpha 1)
- Ttyh3 (tweety family member 3)
- Cnga4 (cyclic nucleotide gated channel subunit alpha 4)
- Ttyh1 (tweety family member 1)
- Gabrg2 (gamma-aminobutyric acid type A receptor subunit gamma 2)
- Ccdc51 (coiled-coil domain containing 51)
- Gabra6 (gamma-aminobutyric acid type A receptor subunit alpha6)
- Cngb1 (cyclic nucleotide gated channel subunit beta 1)
- Kcnk1 (potassium two pore domain channel subfamily K member 1)
- Hcn4 (hyperpolarization activated cyclic nucleotide-gated potassium channel 4)
- Gabrq (gamma-aminobutyric acid type A receptor subunit theta)
- Tmem63b (transmembrane protein 63B)
- Kcnmb3 (potassium calcium-activated channel subfamily M regulatory beta subunit 3)
- Chrna9 (cholinergic receptor nicotinic alpha 9 subunit)
- Ttyh2 (tweety family member 2)
- Ano7 (anoctamin 7)
- Ryr3 (ryanodine receptor 3)
- P2rx6 (purinergic receptor P2X 6)
- Pkd2l1 (polycystin 2 like 1, transient receptor potential cation channel)
- Asic2 (acid sensing ion channel subunit 2)
- Trpm2 (transient receptor potential cation channel, subfamily M, member 2)
- Asic5 (acid sensing ion channel subunit family member 5)
- Bnip1 (BCL2 interacting protein 1)
- Ano4 (anoctamin 4)
- Pacc1 (proton activated chloride channel 1)
- Gabrr3 (gamma-aminobutyric acid type A receptor subunit rho3)
- Gabrb3 (gamma-aminobutyric acid type A receptor subunit beta 3)
- Gabrg3 (gamma-aminobutyric acid type A receptor subunit gamma 3)
- Chrna2 (cholinergic receptor nicotinic alpha 2 subunit)
- Best1 (bestrophin 1)
- Kcnn2 (potassium calcium-activated channel subfamily N member 2)
- P2rx4 (purinergic receptor P2X 4)
- Mcoln3 (mucolipin TRP cation channel 3)
- Catsper4 (cation channel, sperm associated 4)
- Cnga2 (cyclic nucleotide gated channel subunit alpha 2)
- Ano2 (anoctamin 2)
- Chrna6 (cholinergic receptor nicotinic alpha 6 subunit)
- Gabrd (gamma-aminobutyric acid type A receptor subunit delta)
- Best2 (bestrophin 2)
- Scnn1g (sodium channel epithelial 1 subunit gamma)
- Ano10 (anoctamin 10)
- Hcn2 (hyperpolarization activated cyclic nucleotide gated potassium and sodium channel 2)
- Slc17a7 (solute carrier family 17 member 7)
- Pex5l (peroxisomal biogenesis factor 5-like)
- Kcnk18 (potassium two pore domain channel subfamily K member 18)
- Ano1 (anoctamin 1)
- Kcnj15 (potassium inwardly-rectifying channel, subfamily J, member 15)
- Kcnh7 (potassium voltage-gated channel subfamily H member 7)
- Gabrb2 (gamma-aminobutyric acid type A receptor subunit beta 2)
- Tpcn1 (two pore segment channel 1)
- Best3 (bestrophin 3)
- Chrne (cholinergic receptor nicotinic epsilon subunit)
- Kcnj11 (potassium inwardly-rectifying channel, subfamily J, member 11)
- Trpm5 (transient receptor potential cation channel, subfamily M, member 5)
- Kcnn3 (potassium calcium-activated channel subfamily N member 3)
